# H3K9me3_mammary epithelial cell_hg19_1

Organism: Homo sapiens
Source: Harmonizome dataset ENCODE Histone Modification Site Profiles
Set type: histone modification site profile
Association: gene-histone modification site profile associations by modification of histone near gene in cell line
Measurement: histone DNA-binding by ChIP-seq

Genes (870):
SRD5A2 UNC93A OR3A4P IFT88 POM121L2 RAB41 ZFR2 SLC7A10 LINC00304 LINC00174 OR8U8 LMTK2 OR4C3 SYT13 PASD1 PHAX GYG2 JUN MOB3A MIR3976 LINC01559 LRRTM1 PROB1 LUC7L2 CD7
LOC100506497 GABRG2 BDNF NPY4R DGKK ZNF558 AR OTX2 EBP TEX22 CRIPAK SYP PCDH10 CENPBD1P RXRA IFT70A LOC649330 TIMM10 RDH16 AMN1 MIR380 SNORD115-48 SLCO1C1 ZNF847P FOXN2
DMRTA2 SDF4 PDILT SYCE1 C10orf53 NCAM2 SNORD27 NOX5 MIR4750 LIN28B PICSAR H2BW1 NDUFA13 OR10S1 MIR506 LINC00320 OR5D18 MIR4317 CCL20 MIR891B ULBP1 PCDHGB2 KRT32 ALX1 PI4K2B
SLC13A5 KDM3A EIF2AK4 MAGEA8 GIMAP5 ZSCAN29 BTN1A1 ESRRG MIR767 KCNA3 RPA2 PRDM12 PGK1 RTL5 TSSK6 PCDH8 MRPS24 CCND2 PARVA LINC02145 CBLN1 TBC1D8B MIR205HG PGBD5 PCDHGA7
FBXL19-AS1 BIRC8 DPPA3 LOC400940 MROH7-TTC4 IRS1 LOC284379 POLE4 GBX2 SATL1 MIR520F CDPF1 MEG3 MIR519A1 IL31RA RPL3 SIGLEC12 GSX1 MIR376A1 ARHGAP39 CD5 HSFY1P1 TUBA3C PDX1 ANAPC4
ERVV-2 LOC642236 MIR4329 NEUROD1 PIEZO2 GABRA3 LAMB3 FAM163A DDX19B ZNF841 RP9P MIR1276 SLFN13 PYGO1 OR8U3 POM121L12 NLRP8 METTL8 CXCL6 SLC7A3 LINC01546 KIR2DL3 SPACA1 PRR32 SIX6
KRT5 MYH4 P2RX2 MIR105-1 HNRNPCL1 ZNF781 PCDHGA8 SLC66A1LP HAND2 SPOP LOC100631378 IKBKG ANP32D ZNF75A KLF14 H2BC10 KRT37 LOC653486 ZNF559-ZNF177 FLJ36000 OR2AT4 ZFP3 TRANK1 VGLL2 ZFP42
FOXI2 CERS5 PROKR2 ADORA2A-AS1 ZNF137P MIR10B MIR892B ZNF630 GRM6 ZNF880 PCDHA1 KCNG2 LOC100130849 ACTB PCDHGB1 PITPNC1 RPL10 SCGB2B2 SWAP70 SPESP1 PHETA2 NKX2-3 KRTAP6-1 MIR518E NUP62CL
OR2G2 PCDHA12 ANXA2R NT5C1B-RDH14 KRT14 ADAMTS20 EOLA1 SHE ZNF461 HEXIM2 MYH8 CYP3A5 TBX20 KRT2 TOR4A LOC644554 LOC650226 MIR522 PAX8 GNL3L PLEKHA5 OR4D5 HDAC6 MAB21L2 ZNF735
TUG1 OR4K13 HTR2C LOC100129345 TDRD10 LOC392364 SLC3A2 CHEK2P2 DCHS2 CDC27 TTC34 UPB1 ACTL8 ZCCHC7 PCDHA7 DUOX2 ACOT12 CDX4 SNIP1 SNRPB2 HOXD4 SLFN12L MYH1 OR2L3 TNFSF11
CAMSAP1 LOC100287010 NKAPL SNORD2 MIR520C CFAP46 PPP1R2C RBMXL3 MIR1197 PDZD11 HAND2-AS1 KIR2DS4 PDCD1LG2 LILRA4 PJA1 HMGB3 MIR526A2 ESX1 GPC3 DDIT4 LOC100190940 MOV10L1 EBF2 ZNF556 GP1BB
NLRP12 ACYP2 TAS1R3 ZNF671 LONRF3 TRIL GPR39 ADAM6 SLC25A51P1 CYP4F35P ZNF878 OR7E156P MIR379 SHISAL2A TIGD2 PRAMEF11 MIR4480 PCDHB6 KRTAP4-12 FANK1 SALL3 VSX1 CCDC185 FLT1 OPHN1
ELFN1 SLITRK3 ZNF433 SNORD115-47 FOXD3 OR2L2 SNAI2 LOC100131496 ANXA2 LOC100499194 SYNGR3 OR5D14 ZIC5 ODC1 C1orf52 H3C6 RFLNA NKX6-2 SNORA7A LINC00317 MLNR LOC100129361 SRSF2 CCK KIF4A
P2RX5-TAX1BP3 NEAT1 AKR1D1 ANKRD30BL MIR196A1 ANKRD54 PLXNA3 RIBC2 TAL1 LCN8 LINC00470 FAM9A YBX3P1 FZD10 ZCCHC13 SPAG6 LCE3A DCP1B ZNF610 RPF1 BPIFA2 IQCF1 ADGRD1 RCC1 DUSP10
KLHL34 TRIM71 CDIP1 ZNF426 MIR4291 KRTAP4-6 SCGB1C1 CDA FEZF1 IKZF3 SNORD12B SNX16 OR2T1 GAS7 MIR300 P2RX5 HEPHL1 NHLRC1 SP9 CEP72 PCDHGB4 AMOT MTMR1 MAGEB16 SEPHS2
RND3 PPP1R3F ATOH1 HSPA8 SNORD29 SOX7 OR2Z1 UBQLN2 AGBL1 TBC1D3 ADA2 BARHL1 B3GALT6 KIR3DL2 OR4F6 FZD9 RHBDD1 CD300LD-AS1 SFN MIR518A2 BHLHE40 NRBP2 PRDM2 POU3F4 RPL37
CECR3 MSL3 PSMB7 P2RY4 RBPJ OGT SGCE OR1B1 LOC441601 KCNC3 ZNF615 CSF2RA MAGEC2 GPC2 ZNF534 RNF148 OR8U1 LINC00272 DUOXA2 LOC440173 MIR504 PCDHA9 CALY HAND1 OR1F1
OR4Q3 MCL1 MIR892A CACNG7 TRIM44 ADRB1 MIR507 MYC TMEM132D PCDHA5 ZNF682 YES1 LOC100506730 HSPA2 SLC10A4 THBS1 CASP2 PAX9 LOC255654 SNORD25 OR7D2 PRR23B KRABD1 MMP10 OR5M9
SNTB1 IRS4 MIR4289 KLF6 PCP4L1 ZNF717 KIAA1143 FOXO3B MIR654 HMGCS1 ZNF677 KRTAP19-2 HOXC12 MIR205 PRSS38 LVRN OR8I2 MAB21L1 KLF11 LCN9 MAGEB6 KDM3B NALF2 ZIC2 NDUFS6
RANBP17 USF1 MIR1185-1 MYH2 SNORD28 ZNRF4 ZNF257 RASGEF1C VPS37B NT5C1B HMGB4 LOC146481 GSC MPP1 GSC2 GHSR ZFP41 C1RL-AS1 OR3A1 SUMO3 OR4L1 CSAG1 REG3G CXCL14 ADRA2A
ZNF284 LILRB4 TRAK1 RPL32 UMOD H3C8 MAOB PCDHGA4 SNORA56 RIMS4 MIR890 LOC648987 KLHDC7A ACTN2 TMED1 DUSP6 KIF19 SCGB1B2P KCNQ1DN LAS1L PTGS1 USP17L6P SOX30 TASOR ZNF765
ZNF83 VANGL1 ZNF544 CECR7 CPXM1 STK38L RBP1 PAGE1 KLRC1 KCNG3 NRBF2 TBX22 MROH7 MAN2A1 C6orf118 HOXD12 DPPA2 KIF2B BNC1 OR10H3 MIR663A XCR1 CCT8L2 SLC15A1 CPA4
SMC1B OTX1 RIOX1 IL36B UBE2S OR2T6 PRLH KLHL35 TIGD7 FMC1 GCSAML OLIG3 DDX11L1 FTX SNORD72 UNQ6494 MMP13 MIR1324 PKDREJ MIR411 MFAP3L MIR9-3 KIR3DX1 LOC100132352 KBTBD7
FOXB2 NKX2-4 ZPBP2 LINC00460 MIR9-2 ZNF663P USP27X MIR595 ZNF133 KLKP1 CYTH4 TRIM58 EDA2R DORIP1 KRT72 KCNJ15 LOC153684 CERS6 ALDH1A2 KRTAP6-3 UBE4A LOC285593 STAG3 MIR223 SNORD26
NDUFA6 IL36RN OR1M1 DELEC1 TRAF4 MIR3614 ZFP14 ATP9B SNHG3 LINC00588 CBR1 TMPRSS12 MIR124-2 DDX11L9 ADAMTSL1 MAP7D2 FERD3L PCDHB2 AIP PCED1A AJM1 MIR4297 DEFB118 MIR3177 PAPOLB
PRR23C ZNF492 NKX6-1 EIF4A2 FRMD8P1 CHST7 XAGE5 TUBGCP4 ZNF93 ZNF829 GAB3 PIRT CLEC9A SASH3 LINC00308 TRIM64C AKAIN1 DCAF12L1 ZBTB40 ZNF578 MIR337 PDE4B ADARB2-AS1 FRRS1L NUP210P1
LOC100130950 KRT7 LOC389705 MIR4776-1 PMAIP1 SNORA11B TBX4 OR2C1 ZNF606 OR4K15 SLC22A12 CHMP3 LOC730159 SIGLEC8 LOC100507651 VSTM1 VAC14 MRPL36 SERPINA9 MAGEE1 AKAP10 FAM76A PCDHB14 ITGB1BP2 KIF15
YPEL3 DMRT2 FABP6 PRLHR MIR299 AGGF1 KHSRP SNORD43 SLC45A2 ZNF418 OR4M1 LRIF1 SIRPB1 KIR2DL1 HOXD8 ELOA2 CCDC120 MIR9-2HG ANKRD30BP2 XKR3 MIR4776-2 APEX2 OR10AD1 SUCLG2 SPRY3
ZNF285 ZNF239 ZNF572 MIR384 ZNF449 ARFGAP3 MIR636 SBF1P1 MIR105-2 CLEC14A MEI1 SULT1C3 LMX1A RBP7 AFF3 MAGEA12 ZC3H12B TAF7 LEF1 FPR3 MIR1178 PCDHA6 PEG10 TMEM200C TBC1D3F
GADD45A ZNF594 NEXMIF D21S2088E NAXD TBX15 PRH1-PRR4 NOS3 MIR658 TMEM185B TTC14 LOC100129520 DBX1 EIF5A2 HSD17B12 GAB4 FAAH LYPD5 MIR376B TRIM59 ZNF568 MIR508 PORCN CSTF2 NAPSB
RHOBTB2 DCAF17 LOC646268 PCDHGA12 ZNF683 PCDHB18P OR14C36 PAX5 ESYT3 OTUD6A SPACA7 LINC02393 MGA REG1B ATP6V1C2 CEP15 LEMD3 SNORD12C ZNF512 FAM47C VPS16 SNORD31 SNORD61 MEIOC LHX1
ZNF154 DMRT1 OR5W2 OLAH RBMX MIR518C PPP2R2C DPPA4 C10orf88 CDKN2A-AS1 CPEB1 ZNF528 NHSL2 SNORD12 ZNF562 SLC6A1 MIR4457 MTM1 SOHLH2 SLC10A6 LOC100132215 CELSR1 ZNF7 SNORA70 CFAP144P1
CDR1 LOC339166 HSP90AA6P ZFP82 HOXA9 SNORD139 LOC100507389 ANXA2P3 MFSD11 TMSB4X GSPT2 LEP ANKRD30B CCDC166 ZNF280D OR4B1 OR10H4 MIR548Y DHX40 ZNF559 GLP2R MYO1H PCDHA10 FEM1C LHX2
DNAAF6 RBM10 PNMA5 SNHG1 LOC100129138 ZNF518B PTGER4 NPAS4 OR5J2 FAM47A MIR4278 POU4F2 TNS4 ISL1 ZNF833P PAEP MIR516B1 PCDHA13 ISL2 RNF130 NLRP6 USP51 CCDC181 GALNT9 NR1I3
SNORD30 RBM15B APOBEC3B ANKRD18B DCANP1 PCDHA8 LINC00293 SPRR4 ZSCAN1 AFG3L1P LOC284661 ZNF727 NDUFB11 PCDHB12 P2RY8 ROCK1P1 LOC100505715 OR4X2 LOC100128398 PM20D1
